posterior semicircular canal
Danio rerio, ZFIN single-gene phenotypes, by affected structure or process

One of three fluid-filled semicircular tubes, arranged orthogonally to each other in each ear.  The posterior semicircular canal is associated with the posterior crista. (See Anatomical Atlas entry for semicircular canals by T. Whitfield.)

Identifier: ZFA:0000262
Synonyms: caudal vertical semicircular canal; posterior semicircular canals; posterior semicircular duct
Parent terms: is a semicircular canal
Child terms with annotated genes: posterior crista primordium (6); posterior crista (21); dorsolateral septum (4); pillar of the posterior semicircular canal (5)
Aspect: zebrafish anatomy

Genes whose perturbation gives this phenotype (3):
- gly: (aplastic) gly<rw616/rw616> ZDB-PUB-071009-7
- sox10 (SRY-box transcription factor 10): (aplastic) sox10<t3/t3> ZDB-PUB-090112-20
- sparc (secreted protein, acidic, cysteine-rich (osteonectin)): (aplastic) AB + MO3-sparc ZDB-PUB-080429-7

Further genes annotated to more specific terms (31):
adgrg6, atp1b2b, atp2b1a, camk2g1, cldn3c, dla, dzip1, ext2, eya1, eya4, glulb, hdac6, hhip, ift74, igf1ra, igf1rb, jag1b, kei, kif3a, lmx1bb, loxhd1b, mib1, mir15a-1, mko, ndrg2,
pi4kb, ptch1, rbm24a, smpx, sufu, tbx1
